Organism: Homo sapiens
Source: Alliance of Genome Resources disease annotations
Evidence codes: IAGP association of genotype and phenotype

Associated genes (1):
- HADHA (hydroxyacyl-CoA dehydrogenase trifunctional multienzyme complex subunit alpha): implicated, IAGP

Disease: mitochondrial trifunctional protein deficiency 1
A mitochondrial trifunctional protein deficiency that has material basis in homozygous or compound heterozygous mutation in the HADHA gene, the alpha subunit of the mitochondrial trifunctional protein, on chromosome 2p23.3.The mutation affects enzyme activity due to a deficiency in all three catalytic activities of the mitochondrial trifunctional protein.
Identifier: DOID:0070619
Synonyms: MTPD1; trifunctional protein deficiency, type 1
Parent terms: is a mitochondrial trifunctional protein deficiency
